# acute kidney failure

Organism: Saccharomyces cerevisiae S288C
Source: Alliance of Genome Resources disease annotations
Evidence codes: IEA electronic annotation

Abrupt reduction in kidney function. Acute kidney injury encompasses the entire spectrum of the syndrome including acute kidney failure; ACUTE KIDNEY TUBULAR NECROSIS; and other less severe conditions.

Associated genes (40):
- SSA3 (Hsp70 family ATPase SSA3): marker via orthology, IEA based on Hspa8 (Rno)
- HTA1 (histone H2A): marker via orthology, IEA based on H2ax (Rno)
- ATG8 (ubiquitin-like protein ATG8): marker via orthology, IEA based on Map1lc3a (Rno)
- SSA2 (Hsp70 family chaperone SSA2): marker via orthology, IEA based on Hspa8 (Rno)
- FRE7 (putative ferric-chelate reductase): marker via orthology, IEA based on Nox1 (Rno)
- HOS2 (histone deacetylase HOS2): marker via orthology, IEA based on Hdac3 (Rno)
- CIT1 (citrate (Si)-synthase CIT1): implicated via orthology, IEA based on Cs (Rno)
- HOG1 (mitogen-activated protein kinase HOG1): implicated via orthology, IEA based on Mapk8 (Rno)
- OGG1 (8-oxoguanine glycosylase OGG1): marker via orthology, IEA based on Ogg1 (Rno)
- GPX1 (glutathione peroxidase GPX1): marker via orthology, IEA based on Gpx4 (Rno)
- ZWF1 (glucose-6-phosphate dehydrogenase): marker via orthology, IEA based on G6pd (Rno)
- PEP4 (proteinase A): marker via orthology, IEA based on REN (Hsa)
- HSC82 (Hsp90 family chaperone HSC82): implicated via orthology, IEA based on Hsp90aa1 (Rno)
- HSF1 (stress-responsive transcription factor HSF1): marker via orthology, IEA based on Hsf1 (Rno)
- CAR1 (arginase): marker via orthology, IEA based on Arg1 (Rno), Arg2 (Rno)
- GLR1 (glutathione-disulfide reductase GLR1): marker via orthology, IEA based on Gsr (Rno)
- TOR2 (phosphatidylinositol kinase-related protein kinase TOR2): implicated via orthology, IEA based on Mtor (Rno)
- DFR1 (dihydrofolate reductase): marker via orthology, IEA based on Dhfr (Rno)
- TOR1 (phosphatidylinositol kinase-related protein kinase TOR1): implicated via orthology, IEA based on Mtor (Rno)
- HST1 (histone deacetylase HST1): marker via orthology, IEA based on Sirt1 (Rno)
- ALT2 (alanine transaminase ALT2): marker via orthology, IEA based on Gpt (Rno)
- FIS1 (Fis1p): marker via orthology, IEA based on Fis1 (Rno)
- SIR2 (NAD-dependent histone deacetylase SIR2): marker via orthology, IEA based on Sirt1 (Rno)
- GPX2 (glutathione peroxidase GPX2): marker via orthology, IEA based on Gpx4 (Rno)
- FZO1 (mitofusin): marker via orthology, IEA based on Mfn1 (Rno)
- ERV1 (flavin-linked sulfhydryl oxidase): marker via orthology, IEA based on Gfer (Rno) | implicated via orthology, IEA based on GFER (Hsa), Gfer (Rno)
- ALT1 (alanine transaminase ALT1): marker via orthology, IEA based on Gpt (Rno)
- CIT2 (citrate (Si)-synthase CIT2): implicated via orthology, IEA based on Cs (Rno)
- VPS30 (beclin 1): marker via orthology, IEA based on Becn1 (Rno)
- KAR2 (Hsp70 family ATPase KAR2): marker via orthology, IEA based on Hspa5 (Rno)
- CIT3 (citrate (Si)-synthase CIT3): implicated via orthology, IEA based on Cs (Rno)
- GLO1 (lactoylglutathione lyase GLO1): implicated via orthology, IEA based on GLO1 (Hsa), Glo1 (Rno)
- HEM2 (porphobilinogen synthase HEM2): marker via orthology, IEA based on Alad (Rno)
- TEL1 (DNA-binding protein kinase TEL1): marker via orthology, IEA based on Atm (Rno)
- HMX1 (Hmx1p): implicated via orthology, IEA based on Hmox1 (Rno)
- AAT1 (aspartate transaminase AAT1): marker via orthology, IEA based on Got2 (Rno)
- HSP82 (Hsp90 family chaperone HSP82): implicated via orthology, IEA based on Hsp90aa1 (Rno)
- SSA1 (Hsp70 family ATPase SSA1): marker via orthology, IEA based on Hspa8 (Rno)
- HYR1 (peroxiredoxin HYR1): marker via orthology, IEA based on Gpx4 (Rno)
- SSA4 (Hsp70 family chaperone SSA4): marker via orthology, IEA based on Hspa8 (Rno)

Further genes annotated to more specific terms (1):
- ADK2 (adenylate kinase ADK2)

Identifier: DOID:3021
Synonyms: acute kidney failures; Acute Kidney Injuries; Acute Kidney Injury; Acute Kidney Insufficiencies; Acute Kidney Insufficiency; Acute Renal Failure
Parent terms: is a kidney failure
Child terms with annotated genes: acute kidney tubular necrosis (2)
